GO term: regulation of cellular response to hypoxia
Species: Rattus norvegicus
Database: Gene Ontology annotations
Description: Any process that modulates the frequency, rate or extent of cellular response to hypoxia.
Identifier: GO:1900037
Synonyms: regulation of cellular response to hypoxic stress; regulation of cellular response to lowered oxygen tension
Parent terms: is a regulation of cellular response to stress
Regulates: regulates cellular response to hypoxia
Child terms with annotated genes: negative regulation of cellular response to hypoxia (18); positive regulation of cellular response to hypoxia (5)
Aspect: biological process
Evidence codes: IEA electronic annotation; IEP expression pattern; IMP mutant phenotype; ISO sequence orthology; ISS sequence or structural similarity

Genes annotated directly (4):
- Usp19 (ubiquitin specific peptidase 19): involved in, ISS; ISO
- Hif1a (hypoxia inducible factor 1 subunit alpha): involved in, IEP PMID:18054269
- Ajuba (ajuba LIM protein): involved in, IEA; ISO
- Stat3 (signal transducer and activator of transcription 3): involved in, IMP PMID:19450559

Genes annotated directly: involved in, ISO (5):
Chchd2, Chchd2l2, Rock2, Chchd2l3, Mir210

Further genes annotated to more specific terms (23):
- Kdm6a (lysine demethylase 6A)
- Grm5 (glutamate metabotropic receptor 5)
- Dnmt3a (DNA methyltransferase 3 alpha)
- Tmbim6 (transmembrane BAX inhibitor motif containing 6)
- Vhl (von Hippel-Lindau tumor suppressor)
- Eno1 (enolase 1)
- Ddah1 (dimethylarginine dimethylaminohydrolase 1)
- Kcnk2 (potassium two pore domain channel subfamily K member 2)
- Hyou1 (hypoxia up-regulated 1)
- Commd1 (copper metabolism domain containing 1)
- Pik3cb (phosphatidylinositol-4,5-bisphosphate 3-kinase, catalytic subunit beta)
- Nol3 (nucleolar protein 3)
- Egln1 (egl-9 family hypoxia-inducible factor 1)
- Ogt (O-linked N-acetylglucosamine (GlcNAc) transferase)
- Ep300 (EP300 lysine acetyltransferase)
- Map2k1 (mitogen activated protein kinase kinase 1)
- Epha4 (Eph receptor A4)
- Mir145 (microRNA 145)
- Pink1 (PTEN induced kinase 1)
- Drd1 (dopamine receptor D1)
- Drd2 (dopamine receptor D2)
- Nfe2l2 (NFE2 like bZIP transcription factor 2)
- Daxx (death-domain associated protein)
